Organism: Homo sapiens
Source: miEAA, GO Annotations indirect mature

microRNAs (74):
- hsa-miR-1200
- hsa-miR-1245a
- hsa-miR-146a-3p
- hsa-miR-186-5p
- hsa-miR-1976
- hsa-miR-20b-3p
- hsa-miR-2114-5p
- hsa-miR-2116-3p
- hsa-miR-222-3p
- hsa-miR-24-3p
- hsa-miR-2861
- hsa-miR-30a-5p
- hsa-miR-3116
- hsa-miR-3199
- hsa-miR-34b-3p
- hsa-miR-3614-5p
- hsa-miR-365a-5p
- hsa-miR-365b-5p
- hsa-miR-3664-5p
- hsa-miR-3929
- hsa-miR-4265
- hsa-miR-4266
- hsa-miR-4279
- hsa-miR-4284
- hsa-miR-4296
- hsa-miR-4322
- hsa-miR-4324
- hsa-miR-4438
- hsa-miR-4478
- hsa-miR-4539
- hsa-miR-455-5p
- hsa-miR-4640-5p
- hsa-miR-4695-5p
- hsa-miR-4713-5p
- hsa-miR-4714-5p
- hsa-miR-4722-3p
- hsa-miR-4722-5p
- hsa-miR-4726-5p
- hsa-miR-4768-3p
- hsa-miR-4779
- hsa-miR-4794
- hsa-miR-485-5p
- hsa-miR-504-5p
- hsa-miR-514a-5p
- hsa-miR-532-3p
- hsa-miR-544b
- hsa-miR-552-3p
- hsa-miR-5588-3p
- hsa-miR-5690
- hsa-miR-6134
- hsa-miR-640
- hsa-miR-6500-3p
- hsa-miR-6504-3p
- hsa-miR-6508-3p
- hsa-miR-660-3p
- hsa-miR-661
- hsa-miR-664a-5p
- hsa-miR-6727-3p
- hsa-miR-6732-3p
- hsa-miR-6735-3p
- hsa-miR-6747-3p
- hsa-miR-6791-3p
- hsa-miR-6829-3p
- hsa-miR-6840-3p
- hsa-miR-6853-5p
- hsa-miR-6869-5p
- hsa-miR-6872-3p
- hsa-miR-6884-5p
- hsa-miR-7151-3p
- hsa-miR-7977
- hsa-miR-8052
- hsa-miR-8057
- hsa-miR-8062
- hsa-miR-8079

microRNA set: aspartate-tRNA(Asn) ligase activity (GO:0050560)
